Transcription factor: FOXO1 (forkhead box O1)
Species: Homo sapiens
Database: ChEA3 tissue library, innate immunity
Content: genes co-expressed with the factor in samples of this tissue

Co-expressed genes (300):
AGFG2, HMGN1P8, CTC-505O3.1, RP11-59H7.1, PRSS2, IGLV3-1, CTB-2L9.1, AGGF1P10, CTD-3093B17.2, RP11-348M3.6, RP11-552J9.1, OR4K2, MTCO1P56, KIF4CP, XTBD1P2, RP11-652G5.2, TEX13D, RP11-73M18.11, RP11-804F13.2, RP3-455H14.1, RP11-640N20.1, AC013470.8, TRIM62, IGLV3-12, RPL17P37,
PGM5P4, UBA52P7, HNF1B, RP11-451O13.1, CABP5, RP11-363I22.3, ZNF616, MTMR8, PRDM12, DMRTC2, RP11-266L9.3, RP11-755J8.1, UBE2D3P2, RP11-289I10.2, BEND3P1, RP11-212P7.1, C9orf43, FAM194C, HHIPL1, BCL6B, RP11-38C17.1, RP11-401N16.2, LBHD1, AL356289.1, WDR5B,
PRSS1, RPL13AP23, MAST3, RTTN, RP11-114F3.2, RP11-98J23.1, PALB2, RP11-1012A1.4, RP11-345J4.6, EEF1B2P1, RP11-727F15.14, POM121L1P, GYPE, MRPS21P9, KRT42P, DSCAML1, SLC25A42, APOM, SULT2B1, PCDHGC5, SLC6A16, RP3-472M2.2, GPR75, ITSN2, IGHV3-74,
CYP3A7, ADCY10, RP11-192C21.1, PRSS55, HYLS1, BMS1P7, PRAMENP, RP11-167N24.3, EXOC2, EGF, CADPS2, PMP2, ECT2L, CH17-125A10.1, KDM2B, L3MBTL4, KRT18P41, LY75, RP11-175P13.3, TIAM2, TBC1D27P, ORMDL3, PCDHGB2, TARS2, DNAJB7,
CCL22, RPL30P14, STPG2, G6PC2, DOC2GP, TBC1D13, MKX, RP11-6B6.3, DUX4L19, IGHJ6, ANXA6, GPR157, C16orf82, YPEL5, LAMP3, COL4A4, AC005300.5, H1-12P, LIN9, BIRC3, ZNF382, PABPC1P1, ZBTB38, MMS19, AC092106.1,
IGLC5, MTRNR2L5, CNOT10, MAP3K14, SULT1C5P, ZNF138, KLHL11, ZDHHC18, ZBTB14, ZSCAN22, PIGO, IZUMO4, CHIAP2, FSCN1, NET1, STK4, TTN, PPP1R16B, DUSP8P5, KCNN1, TP53I11, MED21, AKIRIN1, ADAMTSL2, RP11-791G16.2,
EGFL6, RP11-255H23.2, SPDYE9, PFN4, VWA2, SCN11A, RPS18P12, APOBEC3C, AC006987.4, NUB1, HMGN1P10, CCDC13, AKAP10, KCNQ5, SWAP70, ZER1, EHHADH, EEF1AKMT2, DUX4, MPIG6B, KIF2A, ANGPTL1, MAP3K13, HSH2D, MGAT4EP,
GRK3, ZNF574, P2RX3, BRCC3, PRRG4, HNRNPA1P3, MOB3A, RP11-613M5.2, SPDYE11, PRPF38AP2, CGN, RP11-333E13.2, ASB15, ANO9, ADCY10P1, CYTIP, H6PD, AUH, RPL7AP26, DBNL, CD86, TYK2, RP3-339A18.3, NEURL1, SPG11,
ZNF570, TTYH2, AP000351.13, CCL17, MMP25, POMT1, RP11-102M11.1, ADAMTSL5, RNF123, GLUD1P3, TBC1D5, MED15P9, POGLUT1, KRABD5, TBC1D4, GUCA2B, RP11-345P4.6, RP11-757O6.6, C3orf18, GYPA, KB-1125A3.13, RGS22, ETV3, IGLC1, PTPRVP,
LYPD3, MST1R, SPECC1L-ADORA2A, HIF1AN, RHOF, WFDC12, CASZ1, WDR36, FLT4, PPP1R14A, VPS13B, ZNF620, WDR70, TOMM34, SLCO5A1, PCSK7, CTA-276O3.4, SPINT2, CD207, ZCWPW2, AGAP12P, PHLDB3, NCBP1, LRRFIP1P1, KIAA1671,
RP11-96O20.4, NR4A3, TMPRSS7, CCDC28A-AS1, AIPL1, BICDL2, LRRC56, DDX20, SMIM15, DLX6, ZBED10P, NUDT4B, NUDT4P2, ID2, CTD-3138B18.4, MOCOS, CRCP, AGGF1P8, NAA25, MRPL53P1, ANKRD33B, NCOA5, DEPP1, RNF216P1, FAAHP1,
TERF1, IL17REL, FUT6, CUZD1, SDHAP1, KLHDC1, RP11-175B9.3, TIAM1, SLC25A38, CCDC22, SEMA7A, BBS12, LORICRIN, RAB8B, CYP4Z1, RBM45, SINHCAF, RP11-638I2.10, PTER, FCRL1, KIZ, PRUNE1, RASSF2, MAP4K1, RP1-223H12.5
